Organism: Homo sapiens
Source: miEAA, NPInter mature

microRNAs (1):
- hsa-miR-27b-3p

microRNA set: NONHSAG040502
